Organism: Mus musculus
Source: miEAA, miRTarBase mature

microRNAs (10):
mmu-miR-1199-5p mmu-miR-499-5p mmu-miR-223-3p mmu-miR-344f-5p mmu-miR-714 mmu-miR-694 mmu-miR-455-3p mmu-miR-149-5p mmu-miR-208a-5p mmu-miR-3095-5p

microRNA set: Gprc5b
